Organism: Homo sapiens
Source: miEAA, GO Annotations indirect mature

microRNAs (55):
hsa-miR-100-5p, hsa-miR-106a-5p, hsa-miR-1229-5p, hsa-miR-1273h-5p, hsa-miR-1306-5p, hsa-miR-149-3p, hsa-miR-1827, hsa-miR-1910-3p, hsa-miR-197-5p, hsa-miR-21-5p, hsa-miR-2114-3p, hsa-miR-2681-5p, hsa-miR-298, hsa-miR-30b-3p, hsa-miR-30c-1-3p, hsa-miR-30c-2-3p, hsa-miR-3122, hsa-miR-3132, hsa-miR-33a-5p, hsa-miR-340-5p, hsa-miR-34a-5p, hsa-miR-3612, hsa-miR-3686, hsa-miR-3689a-3p, hsa-miR-3689b-3p,
hsa-miR-3689c, hsa-miR-375-3p, hsa-miR-383-3p, hsa-miR-3913-5p, hsa-miR-4455, hsa-miR-450a-1-3p, hsa-miR-455-3p, hsa-miR-4668-5p, hsa-miR-4717-5p, hsa-miR-4728-5p, hsa-miR-4738-3p, hsa-miR-4743-5p, hsa-miR-495-5p, hsa-miR-574-5p, hsa-miR-6499-3p, hsa-miR-650, hsa-miR-6511a-5p, hsa-miR-6513-5p, hsa-miR-6516-5p, hsa-miR-6779-5p, hsa-miR-6780a-5p, hsa-miR-6785-5p, hsa-miR-6788-5p, hsa-miR-6799-5p, hsa-miR-6823-3p,
hsa-miR-6861-5p, hsa-miR-6871-5p, hsa-miR-6883-5p, hsa-miR-7106-5p, hsa-miR-887-5p

microRNA set: negative regulation of mature B cell apoptotic process (GO:0002906)
